Gene list: dendrite (GO:0030425)
Organism: Caenorhabditis elegans
Source: WormEnrichr library GO Cellular Component AutoRIF
Set type: genes linked to the term through PubMed papers that mention both

Genes (116):
- acr-2 (Acetylcholine receptor subunit beta-type acr-2)
- ahr-1 (Aryl hydrocarbon receptor protein 1)
- arx-3 (Actin-related protein 2/3 complex subunit)
- arx-5 (putative actin-related protein 2/3 complex subunit 3)
- B0280.11 (Putative tyrosine-protein phosphatase B0280.11)
- bar-1 (Beta-catenin/armadillo-related protein 1)
- cbp-1 (Protein cbp-1)
- cdk-8 (Cyclin-dependent kinase 8)
- ced-10 (Ras-related protein ced-10)
- ced-6 (Cell death protein 6)
- ced-7 (ABC transporter ced-7;ABC transporter domain-containing protein)
- ceh-14 (LIM/homeobox protein ceh-14)
- cil-7 (CILiary localization)
- cima-1 (Major facilitator superfamily (MFS) profile domain-containing protein)
- clr-1 (Receptor-type tyrosine-protein phosphatase;protein-tyrosine-phosphatase)
- daf-16 (Forkhead box protein O)
- daf-25 (Dauer abnormal formation protein 25)
- daf-6 (SSD domain-containing protein)
- dex-1 (Dendrite extension defective protein 1)
- dhc-1 (Dynein heavy chain, cytoplasmic)
- dli-1 (Dynein light intermediate chain)
- dlk-1 (Mitogen-activated protein kinase kinase kinase dlk-1)
- dma-1 (LRRCT domain-containing protein)
- dpy-18 (Prolyl 4-hydroxylase subunit alpha-1)
- dsh-1 (DiSHevelled related)
- dyn-1 (Dynamin)
- eff-1 (Protein kinase domain-containing protein)
- efk-1 (Eukaryotic elongation factor 2 kinase)
- egl-1 (Programmed cell death activator egl-1)
- egl-10 (Regulator of G-protein signaling egl-10)
- egl-20 (Protein Wnt)
- egl-44 (TEA domain-containing protein;Transcription enhancer factor-like protein egl-44)
- egl-46 (Transcription factor egl-46)
- exoc-8 (Exocyst component Exo84 C-terminal domain-containing protein;PH domain-containing protein)
- F15E6.3 (Glycine-rich cell wall structural protein)
- fmi-1 (Cadherin EGF LAG seven-pass G-type receptor fmi-1)
- fntb-1 (Protein farnesyltransferase subunit beta)
- ftt-2 (14-3-3 domain-containing protein;14-3-3-like protein 2)
- gcy-33 (Soluble guanylate cyclase gcy-33;guanylate cyclase)
- gcy-35 (Guanylate cyclase domain-containing protein;Soluble guanylate cyclase gcy-35)
- glb-5 (Globin domain-containing protein)
- hpo-30 (Clc-like protein)
- hsp-4 (Endoplasmic reticulum chaperone BiP homolog;Heat shock 70 kDa protein D)
- hst-3.1 (Sulfotransferase domain-containing protein)
- hst-3.2 (Sulfotransferase domain-containing protein)
- ina-1 (Integrin alpha ina-1)
- ins-22 (putative insulin-like peptide alpha-type 2)
- K07C5.2 (NADP-dependent oxidoreductase domain-containing protein)
- kgb-1 (GLH-binding kinase 1)
- klp-7 (Kinesin-like protein)
- kpc-1 (Furin-like protease kpc-1)
- kvs-4 (BTB domain-containing protein;putative voltage-gated potassium channel subunit kvs-4)
- let-19 (Mediator of RNA polymerase II transcription subunit 13)
- let-502 (Rho-associated protein kinase let-502)
- lig-4 (DNA ligase IV)
- lin-17 (Frizzled-4)
- lin-44 (Abnormal cell lineage protein 44)
- lrk-1 (Leucine-rich repeat serine/threonine-protein kinase 1)
- lrr-1 (PIF1/LRR1 pleckstrin homology domain-containing protein)
- map-2 (Methionine aminopeptidase 2)
- max-2 (Serine/threonine-protein kinase max-2;non-specific serine/threonine protein kinase)
- mec-12 (Detyrosinated tubulin alpha-3 chain)
- mec-3 (Mechanosensory protein 3)
- mec-7 (Tubulin beta-1 chain)
- mig-2 (Ras-related C3 botulinum toxin substrate 1;Signal recognition particle protein)
- mig-5 (Segment polarity protein dishevelled homolog mig-5)
- mig-6 (Papilin)
- mnp-1 (Matrix non-peptidase homolog 1)
- mnr-1 (Menorin)
- nlp-29 (QWGYGGY-amide)
- npr-12 (G-protein coupled receptors family 1 profile domain-containing protein)
- nrf-5 (Nose resistant to fluoxetine protein 5)
- osg-1 (Rho guanine nucleotide exchange factor osg-1)
- osm-12 (BBSome complex member bbs-7)
- pdl-1 (Phosphodiesterase delta-like protein)
- plr-1 (putative E3 ubiquitin-protein ligase plr-1)
- pmk-1 (Mitogen-activated protein kinase pmk-1)
- prkl-1 (LIM zinc-binding domain-containing protein)
- psr-1 (Bifunctional arginine demethylase and lysyl-hydroxylase psr-1;JmjC domain-containing protein)
- ptl-1 (Microtubule-associated protein)
- ptrn-1 (Patronin (microtubule-binding protein) homolog)
- rab-10 (Ras-related protein Rab-10)
- rab-3 (Ras-related protein Rab-3)
- rab-5 (small monomeric GTPase)
- rad-8 (Reticulon-4-interacting protein 1, mitochondrial)
- rhgf-1 (Guanine nucleotide exchange factor)
- rho-1 (Ras-like GTP-binding protein rhoA)
- sam-4 (BLOC-1-related complex subunit 5)
- sax-1 (Serine/threonine-protein kinase sax-1)
- sax-3 (Protein sax-3)
- sax-7 (Fibronectin type-III domain-containing protein;Neuroglian)
- sec-8 (Exocyst complex component 4)
- slt-1 (Slit homolog 1 protein)
- spd-2 (Spindle-defective protein 2)
- sup-26 (RRM domain-containing protein)
- tiam-1 (DH domain-containing protein)
- tir-1 (ADP-ribosyl cyclase/cyclic ADP-ribose hydrolase;NAD(+) hydrolase tir-1;Sterile alpha and TIR motif-containing protein 1)
- ttr-52 (Transthyretin-like protein 52)
- unc-101 (AP-1 complex subunit mu-1-I;MHD domain-containing protein)
- unc-116 (Kinesin heavy chain)
- unc-16 (JNK-interacting protein)
- unc-23 (BAG domain-containing protein)
- unc-3 (Transcription factor unc-3)
- unc-33 (Amidohydrolase-related domain-containing protein;Protein unc-33)
- unc-40 (Netrin receptor unc-40)
- unc-44 (AO66 ankyrin;Ankyrin-2;Trans-sialidase;UNC-44;ZU5 domain-containing protein)
- unc-47 (Vesicular GABA transporter)
- unc-5 (Netrin receptor unc-5)
- unc-52 (Basement membrane proteoglycan;Basement membrane-specific heparan sulfate proteoglycan core protein;Ig-like domain-containing protein)
- unc-53 (Adapter protein unc-53;Calponin-homology (CH) domain-containing protein)
- unc-6 (Netrin unc-6)
- unc-73 (CRAL-TRIO domain-containing protein;DH domain-containing protein;Rho guanine nucleotide exchange factor 26;Triple functional domain protein)
- vab-1 (Ephrin receptor 1)
- vab-8 (Kinesin-like protein vab-8)
- vang-1 (Vang-like protein)
- zag-1 (Zinc finger E-box-binding homeobox protein zag-1)
